p21 (RAC1) activated kinase family (PAK)
Homo sapiens, HGNC gene groups

The p21-activated kinases (PAKs) are serine/threonine kinases and were initially discovered as binding proteins of small GTPases. PAKs soon emerged as effectors of Cdc42 and Rac1 small GTPases. The PAK family consists of six members and divided into two groups, group I (PAK1, PAK2, and PAK3) and group II (PAK4, PAK5, and PAK6). PAK5 is sometimes referred to as PAK7. The PAK gene sequences and their structures are conserved from amoeba, yeast, Caenorhabditis elegans, Xenopus, to human. The PAK family represents a converging junction for discrete cell surface triggers and affects cytoskeleton remodeling, intracellular signaling, and gene expression. References: PMID:28007610.

Identifier: HGNC group 3689
Parent terms: subgroup of STE20 kinase family

Members (6):
PAK1, PAK2, PAK3, PAK4, PAK5, PAK6
